Gene set: negative regulation of leukocyte cell-cell adhesion
Species: Homo sapiens
Database: Harmonizome dataset GO Biological Process Annotations 2015
Description: Any process that stops, prevents or reduces the frequency, rate or extent of leukocyte cell-cell adhesion. (Gene Ontology, GO_1903038)
Link: http://amigo.geneontology.org/amigo/term/GO:1903038
Set type: biological process

Genes (75):
PELI1, PTPN2, TIGIT, LAX1, IRF1, CEBPB, PDE5A, RC3H1, IL4, CTLA4, TGFB1, CXCL12, VSIR, HLA-G, CBLB, CD74, SFTPD, IL4R, TNFSF4, BTN2A2, SCGB1A1, CD276, SOCS6, CYLD, CCL28,
GLMN, ZC3H8, VSIG4, JAK3, GLI3, NRARP, NDFIP1, VTCN1, ITCH, CASP3, IFNB1, HLX, ERBB2, IL2RA, TNFRSF21, BMP4, DLG1, BCL6, ASS1, CCL21, DTX1, BTLA, PAWR, CCL25, IL10,
TNFRSF14, LRRC32, CD300A, PDCD1LG2, FOXJ1, IFNA2, IHH, SOCS5, SHH, PTPN6, IFNL1, DUSP3, CD274, PRNP, IDO1, PAG1, LAG3, NFKBID, FOXP3, LILRB1, XCL1, PTPN22, IL20RB, TIPE2, LGALS3
